P-body (GO:0000932)
Mus musculus, miEAA, GO Annotations indirect mature

microRNAs (217):
mmu-let-7a-5p, mmu-let-7b-5p, mmu-let-7c-5p, mmu-let-7e-5p, mmu-miR-106a-5p, mmu-miR-106b-5p, mmu-miR-10a-5p, mmu-miR-10b-5p, mmu-miR-1187, mmu-miR-1192, mmu-miR-1195, mmu-miR-1197-3p, mmu-miR-1198-5p, mmu-miR-1199-5p, mmu-miR-122-5p, mmu-miR-124-3p, mmu-miR-125a-5p, mmu-miR-125b-5p, mmu-miR-1264-3p, mmu-miR-126a-5p, mmu-miR-128-3p, mmu-miR-129-1-3p, mmu-miR-129-2-3p, mmu-miR-129-5p, mmu-miR-133a-3p,
mmu-miR-133b-3p, mmu-miR-136-5p, mmu-miR-139-5p, mmu-miR-146a-5p, mmu-miR-148a-3p, mmu-miR-148b-3p, mmu-miR-149-5p, mmu-miR-150-5p, mmu-miR-152-3p, mmu-miR-155-5p, mmu-miR-15a-5p, mmu-miR-17-5p, mmu-miR-181b-5p, mmu-miR-1843a-5p, mmu-miR-186-5p, mmu-miR-188-3p, mmu-miR-1894-5p, mmu-miR-190a-5p, mmu-miR-190b-5p, mmu-miR-1912-3p, mmu-miR-1927, mmu-miR-1930-5p, mmu-miR-1933-3p, mmu-miR-1955-3p, mmu-miR-1958,
mmu-miR-19b-3p, mmu-miR-1b-5p, mmu-miR-20a-5p, mmu-miR-20b-5p, mmu-miR-2136, mmu-miR-2183, mmu-miR-21a-5p, mmu-miR-223-3p, mmu-miR-26a-5p, mmu-miR-27a-3p, mmu-miR-27a-5p, mmu-miR-27b-3p, mmu-miR-290a-5p, mmu-miR-291b-3p, mmu-miR-292a-5p, mmu-miR-297a-5p, mmu-miR-297b-3p, mmu-miR-297b-5p, mmu-miR-297c-5p, mmu-miR-298-5p, mmu-miR-29a-3p, mmu-miR-301b-3p, mmu-miR-3057-3p, mmu-miR-3058-5p, mmu-miR-3063-3p,
mmu-miR-3064-5p, mmu-miR-3074-5p, mmu-miR-3082-5p, mmu-miR-3083-5p, mmu-miR-3085-3p, mmu-miR-3087-3p, mmu-miR-3089-5p, mmu-miR-3095-3p, mmu-miR-3097-3p, mmu-miR-30a-3p, mmu-miR-30a-5p, mmu-miR-30b-3p, mmu-miR-30b-5p, mmu-miR-30c-1-3p, mmu-miR-30c-5p, mmu-miR-30d-5p, mmu-miR-30e-5p, mmu-miR-3103-3p, mmu-miR-3108-5p, mmu-miR-320-3p, mmu-miR-324-3p, mmu-miR-329-3p, mmu-miR-335-3p, mmu-miR-337-3p, mmu-miR-338-3p,
mmu-miR-339-5p, mmu-miR-340-5p, mmu-miR-342-3p, mmu-miR-343, mmu-miR-344b-3p, mmu-miR-344d-3p, mmu-miR-344e-3p, mmu-miR-3470a, mmu-miR-3470b, mmu-miR-3471, mmu-miR-3473b, mmu-miR-3473c, mmu-miR-34b-5p, mmu-miR-34c-5p, mmu-miR-351-5p, mmu-miR-362-3p, mmu-miR-362-5p, mmu-miR-369-3p, mmu-miR-370-3p, mmu-miR-374b-5p, mmu-miR-377-3p, mmu-miR-380-3p, mmu-miR-383-5p, mmu-miR-384-5p, mmu-miR-3966,
mmu-miR-410-3p, mmu-miR-425-5p, mmu-miR-434-3p, mmu-miR-448-3p, mmu-miR-448-5p, mmu-miR-451a, mmu-miR-452-3p, mmu-miR-466a-3p, mmu-miR-466a-5p, mmu-miR-466b-3p, mmu-miR-466c-3p, mmu-miR-466d-3p, mmu-miR-466d-5p, mmu-miR-466e-3p, mmu-miR-466e-5p, mmu-miR-466f-3p, mmu-miR-466h-5p, mmu-miR-466i-3p, mmu-miR-466i-5p, mmu-miR-466j, mmu-miR-466k, mmu-miR-466l-5p, mmu-miR-466m-3p, mmu-miR-466m-5p, mmu-miR-466n-3p,
mmu-miR-466o-3p, mmu-miR-466p-3p, mmu-miR-466p-5p, mmu-miR-466q, mmu-miR-467f, mmu-miR-467g, mmu-miR-470-5p, mmu-miR-471-3p, mmu-miR-488-3p, mmu-miR-495-3p, mmu-miR-5098, mmu-miR-5101, mmu-miR-5107-5p, mmu-miR-511-3p, mmu-miR-5116, mmu-miR-5119, mmu-miR-5123, mmu-miR-5125, mmu-miR-5135, mmu-miR-541-5p, mmu-miR-542-3p, mmu-miR-543-3p, mmu-miR-544-5p, mmu-miR-546, mmu-miR-547-3p,
mmu-miR-590-3p, mmu-miR-615-5p, mmu-miR-654-3p, mmu-miR-664-3p, mmu-miR-665-3p, mmu-miR-669b-5p, mmu-miR-669c-3p, mmu-miR-669f-3p, mmu-miR-669h-3p, mmu-miR-669i, mmu-miR-669j, mmu-miR-669k-3p, mmu-miR-669m-5p, mmu-miR-670-5p, mmu-miR-672-3p, mmu-miR-672-5p, mmu-miR-673-5p, mmu-miR-675-3p, mmu-miR-677-5p, mmu-miR-690, mmu-miR-692, mmu-miR-694, mmu-miR-696, mmu-miR-7000-3p, mmu-miR-706,
mmu-miR-709, mmu-miR-717, mmu-miR-741-3p, mmu-miR-743a-3p, mmu-miR-743b-3p, mmu-miR-758-3p, mmu-miR-759, mmu-miR-760-5p, mmu-miR-767, mmu-miR-770-5p, mmu-miR-7a-5p, mmu-miR-7b-5p, mmu-miR-802-5p, mmu-miR-804, mmu-miR-876-5p, mmu-miR-9-5p, mmu-miR-93-5p
